GO term: TAT protein transport complex
Species: Arabidopsis thaliana
Database: Gene Ontology annotations
Description: A complex of three proteins integral to the cytoplasmic membrane of bacteria and membranes of organelles derived from bacteria (chloroplasts and mitochondria) involved in membrane transport of folded proteins.
Identifier: GO:0033281
Parent terms: is a plasma membrane protein complex
Aspect: cellular component
Evidence codes: IBA biological aspect of ancestor; IDA direct assay; IEA electronic annotation

Genes annotated directly (4):
- APG2 (Sec-independent periplasmic protein translocase): part of, IDA PMID:18930082; IBA
- AT5G28750 (Bacterial sec-independent translocation protein mttA/Hcf106): part of, IDA PMID:18930082; IEA
- HCF106 (Bacterial sec-independent translocation protein mttA/Hcf106): part of, IDA PMID:18930082; IEA
- YMF16: part of, IBA
